meiotic strand displacement involved in double-strand break repair via SDSA
Candida parapsilosis CDC317, Gene Ontology annotations

Any meiotic strand displacement that is involved in double-strand break repair via synthesis-dependent strand annealing (SDSA).

Identifier: GO:1902346
Synonyms: meiotic strand displacement involved in double-strand break repair via synthesis-dependent strand annealing
Parent terms: is a meiotic strand displacement; part of double-strand break repair via synthesis-dependent strand annealing
Aspect: biological process
Evidence codes: IEA electronic annotation

Genes annotated directly (1):
- MPH1 (3'-5' DNA helicase): acts upstream of or within, IEA
